Organism: Mus musculus
Source: MSigDB 2026.2.Mm, GO biological process

Members (16):
Ptger1, Oxt, Nodal, Ptafr, Mmp2, Akr1c18, Edn1, Bmal1, Cyp1a1, Kalrn, Ldoc1, Oxtr, Rxfp1, Hpgd, Nrk, Ccl2

Set: GOBP_PARTURITION
parturition
Exact source: GO:0007567
